# ATRACURIUM

Organism: Homo sapiens
Source: Probes & Drugs

Targets (20):
- ADRA1A (adrenoceptor alpha 1A): cellular pActivity 4.92
- ADRA2A (adrenoceptor alpha 2A): cellular pActivity 5.44
- ADRA2C (adrenoceptor alpha 2C): biochemical pActivity 5.57
- CHRNA1 (cholinergic receptor nicotinic alpha 1 subunit): antagonist; biochemical pActivity 7.01
- CHRNA2 (cholinergic receptor nicotinic alpha 2 subunit): antagonist
- CHRNA3 (cholinergic receptor nicotinic alpha 3 subunit): antagonist; biochemical pActivity 8.5
- CHRNA4 (cholinergic receptor nicotinic alpha 4 subunit): antagonist; biochemical pActivity 7.89
- CHRNA7 (cholinergic receptor nicotinic alpha 7 subunit): antagonist; biochemical pActivity 8.07
- CHRNB1 (cholinergic receptor nicotinic beta 1 subunit): antagonist; drug target
- CHRND (cholinergic receptor nicotinic delta subunit): antagonist; drug target
- CHRNE (cholinergic receptor nicotinic epsilon subunit): antagonist; drug target
- CHRNG (cholinergic receptor nicotinic gamma subunit): antagonist; drug target
- GHSR (growth hormone secretagogue receptor): biochemical pActivity 4.95
- HTR2C (5-hydroxytryptamine receptor 2C): biochemical pActivity 5.2
- KCNH2 (potassium voltage-gated channel subfamily H member 2): biochemical pActivity 6.8
- KCNN3 (potassium calcium-activated channel subfamily N member 3): cellular pActivity 5.21
- OPRK1 (opioid receptor kappa 1): biochemical pActivity 4.66
- PTGS1 (prostaglandin-endoperoxide synthase 1): biochemical pActivity 4.72
- SLC6A2 (solute carrier family 6 member 2): biochemical pActivity 4.95
- SLC6A4 (solute carrier family 6 member 4): biochemical pActivity 6.12
